# Heyn-Sproul-Jackson Syndrome

Organism: Homo sapiens
Source: Rat Genome Database disease ontology annotations
Evidence codes: IAGP association of genotype and phenotype

Genes annotated directly (1):
- DNMT3A (DNA methyltransferase 3 alpha): IAGP from ClinVar; IAGP from OMIM; IAGP from ClinVar PMID:23849776; 2 more

Identifier: DOID:9005184
Synonyms: HESJAS
Parent terms: is a microcephaly; is a Growth Disorders; is a Developmental Disabilities
